Organism: Xenopus tropicalis
Source: Alliance of Genome Resources disease annotations
Evidence codes: IEA electronic annotation

Associated genes (1):
- crx: implicated via orthology, IEA based on CRX (Hsa), Crx (Mmu)

Disease: cone-rod dystrophy 2
A cone-rod dystrophy that has material basis in heterozygous mutation in the CRX gene on chromosome 19q13.
Identifier: DOID:0111005
Synonyms: CORD2; CRD2; RCRD2; retinal cone-rod dystrophy 2
Parent terms: is a cone-rod dystrophy; is a retinitis pigmentosa
